Neuropeptide Y (NPY)
Therapeutic Target Database, literature-reported target

Gene: NPY
Synonyms: Pro-neuropeptide Y
Function: NPY is implicated in the control of feeding and in secretion of gonadotrophin-release hormone.

Drugs by highest clinical status
Investigative: Alpha-Aminoisobutyric Acid (inhibitor); L-Tyrosinamide (inhibitor)
